# Cyclo(-RGDfK)

Organism: Homo sapiens
Source: Probes & Drugs

Targets (6):
- ITGB5 (integrin subunit beta 5): biochemical pActivity 5.52
- ITGA5 (integrin subunit alpha 5): biochemical pActivity 6.88
- ITGAV (integrin subunit alpha V): biochemical pActivity 5.52
- ITGB6 (integrin subunit beta 6): biochemical pActivity 7.17
- ITGB1 (integrin subunit beta 1): biochemical pActivity 6.88
- ITGB3 (integrin subunit beta 3): biochemical pActivity 8.59
